# SREK1IP1

Organism: Homo sapiens
Source: Enrichr library BioPlex 2017
Set type: proteins that physically interact with the named protein or belong to its complex
Resource: http://bioplex.hms.harvard.edu/

Genes (15):
- CSNK2A1 (casein kinase 2 alpha 1)
- CSNK2A2 (casein kinase 2 alpha 2)
- EEF1A2 (eukaryotic translation elongation factor 1 alpha 2)
- FSAF1 (40S small subunit processome assembly factor 1)
- FTL (ferritin light chain)
- KPNA1 (karyopherin subunit alpha 1)
- KPNA5 (karyopherin subunit alpha 5)
- KPNA6 (karyopherin subunit alpha 6)
- MAP1A (microtubule associated protein 1A)
- NKAP (NFKB activating protein)
- NOS1AP (nitric oxide synthase 1 adaptor protein)
- NUP153 (nucleoporin 153)
- RABL6 (RAB, member RAS oncogene family like 6)
- SRRM2 (serine/arginine repetitive matrix 2)
- TCAF1 (TRPM8 channel associated factor 1)
